Set: Long QT syndrome 3
Species: Homo sapiens
Database: Enrichr library Rare Diseases AutoRIF ARCHS4 Predictions
Set type: genes associated with a disease
Resource: https://amp.pharm.mssm.edu/geneshot/

Genes (200):
PHRF1, ALAD, UBTF, FOXE1, SRRM2, ATN1, TPO, MLEC, RAP1GAP, TTLL12, TSHR, UBAC1, DYNLL2, NACAD, GTF3C1, PPIL2, SREBF2, SLC26A4, NEURL4, DAG1, STRN4, FHOD3, MFN2, PRPF19, SLC4A3,
ZC3H7B, MYL4, INTS1, BAG6, FSCN1, CFHR5, GNAS, CSDC2, CLUH, POR, RAB15, DIO1, HNRNPL, PLN, PRR12, PPP1R12B, PTBP1, SCRIB, HPR, PTPN23, KHSRP, ARHGAP35, NFE2L1, GATAD2A, LSS,
USP19, SORBS2, NALF2, MLLT1, INCENP, SLC26A7, ACSS2, ISOC2, UBR4, LONP1, EPN1, HIRA, MYZAP, MEGF8, SORBS1, ATXN2L, DHX37, U2AF2, UNCX, SMPD4, C14orf180, MTCL2, CASQ2, ILF3, STMN3,
SRF, FBXL19, CIC, EIF4G1, MYOZ2, RPTOR, SBF1, MAP4, CAMSAP3, SLC41A1, TSPAN9, CSNK1E, DDB1, ADGRL1, SYMPK, DYNC1H1, SLC4A2, NISCH, SLC6A8, LDHD, LDB1, HUWE1, MYBPC3, SPHKAP, NEBL,
CCAR2, CTD-2182N23.1, HECTD4, FIMP1, POM121, ATP2A2, TRIM28, TP53INP2, EP400, KDM5C, FADS1, CIZ1, CFHR2, PLXNA1, AKAP8L, LARP1, ADCY5, URB1, TFR2, GTF2I, ALDH4A1, RAVER1, TNNT2, HNRNPUL1, PRRC2A,
APC2, INPP5J, CBS, PAX8, VARS1, MIPOL1, ABL1, ACO2, MYLK3, NPY6RP, TAOK2, HHATL, REPIN1, POPDC2, NCOR2, DIRAS1, ARVCF, HCFC1, JRK, DLST, UBA1, FASN, EEF2, GCN1, MID1IP1,
C4B, GANAB, TRRAP, PRRC2B, HRC, WASH5P, NIPA1, HK1, ITGA7, COL9A3, GSK3A, AP3D1, SMG5, ACACA, AP2B1, SMARCD1, KIF5C, CDC42BPB, CHD4, OGDH, TPCN1, EIF3B, PKLR, WNK2, TNPO2,
MCM3AP, SMARCA4, AGAP3, MICAL3, POLE, FBRSL1, SEC16A, MMP15, DNM2, SRCAP, SREBF1, MTOR, TOM1L2, HSPB7, BSG, C6, NELFB, PRPF8, TNNI3, GNB1, RYR2, IYD, PC, FAM178B, UPF1
